PD135077
Homo sapiens, Probes & Drugs

Targets (74):
- ABL1 (ABL proto-oncogene 1, non-receptor tyrosine kinase): covalent
- ABL2 (ABL proto-oncogene 2, non-receptor tyrosine kinase): covalent
- AKT1 (AKT serine/threonine kinase 1): covalent
- AKT2 (AKT serine/threonine kinase 2): covalent
- ALK (ALK receptor tyrosine kinase): covalent
- AURKA (aurora kinase A): covalent
- AXL (AXL receptor tyrosine kinase): covalent
- BLK (BLK proto-oncogene, Src family tyrosine kinase): covalent
- BMX (BMX non-receptor tyrosine kinase): covalent
- BRAF (B-Raf proto-oncogene, serine/threonine kinase): covalent
- BTK (Bruton tyrosine kinase): inhibitor; covalent; biochemical pActivity 8.15; cellular pActivity 8.15
- CAMKK1 (calcium/calmodulin dependent protein kinase kinase 1): covalent
- CAMKK2 (calcium/calmodulin dependent protein kinase kinase 2): covalent
- CDK2 (cyclin dependent kinase 2): covalent
- CDKL1 (cyclin dependent kinase like 1): covalent
- CSF1R (colony stimulating factor 1 receptor): covalent
- DDR1 (discoidin domain receptor tyrosine kinase 1): covalent
- DDR2 (discoidin domain receptor tyrosine kinase 2): covalent
- EGFR (epidermal growth factor receptor): covalent
- EPHA4 (EPH receptor A4): covalent
- EPHA8 (EPH receptor A8): covalent
- EPHB4 (EPH receptor B4): covalent
- ERBB2 (erb-b2 receptor tyrosine kinase 2): covalent
- ERBB4 (erb-b2 receptor tyrosine kinase 4): covalent
- FER (FER tyrosine kinase): covalent
- FES (FES proto-oncogene, tyrosine kinase): covalent
- FGFR1 (fibroblast growth factor receptor 1): covalent
- FGFR2 (fibroblast growth factor receptor 2): covalent
- FGFR3 (fibroblast growth factor receptor 3): covalent
- FGFR4 (fibroblast growth factor receptor 4): covalent
- FLT1 (fms related receptor tyrosine kinase 1): covalent
- FLT3 (fms related receptor tyrosine kinase 3): covalent
- FLT4 (fms related receptor tyrosine kinase 4): covalent
- GAK (cyclin G associated kinase): covalent
- GSK3B (glycogen synthase kinase 3 beta): covalent
- IGF1R (insulin like growth factor 1 receptor): covalent
- IKBKB (inhibitor of nuclear factor kappa B kinase subunit beta): covalent
- INSR (insulin receptor): covalent
- ITK (IL2 inducible T cell kinase): covalent
- JAK1 (Janus kinase 1): covalent
- JAK2 (Janus kinase 2): covalent
- JAK3 (Janus kinase 3): covalent
- KDR (kinase insert domain receptor): covalent
- KIT (KIT proto-oncogene, receptor tyrosine kinase): covalent
- LCK (LCK proto-oncogene, Src family tyrosine kinase): covalent
- LYN (LYN proto-oncogene, Src family tyrosine kinase): covalent
- MAP2K1 (mitogen-activated protein kinase kinase 1): covalent
- MAP2K7 (mitogen-activated protein kinase kinase 7): covalent
- MAP3K7 (mitogen-activated protein kinase kinase kinase 7): covalent
- MAPK1 (mitogen-activated protein kinase 1): covalent
- MAPK10 (mitogen-activated protein kinase 10): covalent
- MAPK14 (mitogen-activated protein kinase 14): covalent
- MAPK8 (mitogen-activated protein kinase 8): covalent
- MAPK9 (mitogen-activated protein kinase 9): covalent
- MET (MET proto-oncogene, receptor tyrosine kinase): covalent
- MKNK2 (MAPK interacting serine/threonine kinase 2): covalent
- NEK2 (NIMA related kinase 2): covalent
- PDGFRA (platelet derived growth factor receptor alpha): covalent
- PDGFRB (platelet derived growth factor receptor beta): covalent
- PIK3CA (phosphatidylinositol-4,5-bisphosphate 3-kinase catalytic subunit alpha): covalent
- PIK3CG (phosphatidylinositol-4,5-bisphosphate 3-kinase catalytic subunit gamma): covalent
- PKN1 (protein kinase N1): covalent
- PKN2 (protein kinase N2): covalent
- PRKACA (protein kinase cAMP-activated catalytic subunit alpha): covalent
- PTK2 (protein tyrosine kinase 2): covalent
- RET (ret proto-oncogene): covalent
- ROCK2 (Rho associated coiled-coil containing protein kinase 2): covalent
- SGK1 (serum/glucocorticoid regulated kinase 1): covalent
- SRC (SRC proto-oncogene, non-receptor tyrosine kinase): covalent
- STK17A (serine/threonine kinase 17a): covalent
- STK3 (serine/threonine kinase 3): covalent
- TTK (TTK protein kinase): covalent
- TYK2 (tyrosine kinase 2): covalent
- ZAP70 (zeta chain of T cell receptor associated protein kinase 70): covalent
